# cellular response to antibiotic

Organism: Homo sapiens
Source: Gene Ontology annotations
Aspect: biological process
Evidence codes: IDA direct assay; IEA electronic annotation

Any process that results in a change in state or activity of a cell (in terms of movement, secretion, enzyme production, gene expression, etc.) as a result of an antibiotic stimulus. An antibiotic is a chemical substance produced by a microorganism which has the capacity to inhibit the growth of or to kill other microorganisms.

Genes annotated directly (3):
- CRIP1 (cysteine rich protein 1): involved in, IDA (has input staurosporine; occurs in keratinocyte) PMID:20415737
- MDM2 (MDM2 proto-oncogene): involved in, IEA
- SLC9A1 (solute carrier family 9 member A1): involved in, IEA

Further genes annotated to more specific terms (2):
TP53, MEF2C

Identifier: GO:0071236
Parent terms: is a response to antibiotic; is a cellular response to chemical stimulus
Child terms with annotated genes: cellular response to trichostatin A (1); cellular response to actinomycin D (1)
